Aplasia/Hypoplasia of the thymus
Homo sapiens, DisGeNET, all sources

UMLS: C4023796
Class: Anatomical Abnormality

Score 0.1 to 0.3 (6):
AK2, ATM, TBX1, SEMA3E, CHD7, ANTXR2
